Organism: Rattus norvegicus
Source: Alliance of Genome Resources disease annotations
Evidence codes: IEA electronic annotation

Associated genes (2):
- RT1-B (RT1 class II, locus B): implicated via orthology, IEA based on HLA-DQB1 (Hsa)
- RT1-Bb (RT1 class II, locus Bb): implicated via orthology, IEA based on HLA-DQB1 (Hsa)

Further genes annotated to more specific terms (8):
Rela Tlr4 Crp Il1r1 Il1rn Pstpip2 Tlr2 Lpin2

Disease: osteomyelitis
A bone inflammation disease that has material basis in infection located in bone or located in bone marrow.
Identifier: DOID:1019
Synonyms: osteomyelitides
Parent terms: is a bacterial infectious disease; is a fungal infectious disease; is a bone inflammation disease; is a Inflammation; is a Infectious Bone Diseases
Child terms with annotated genes: mastoiditis (4); chronic recurrent multifocal osteomyelitis (4)
